Organism: Arabidopsis thaliana
Source: Gene Ontology annotations
Aspect: biological process
Evidence codes: IBA biological aspect of ancestor

Genes annotated directly (1):
- CSTF77 (Tetratricopeptide repeat (TPR)-like superfamily protein): involved in, IBA

GO term: co-transcriptional mRNA 3'-end processing, cleavage and polyadenylation pathway
Any process involved in transcription termination-coupled 3' processing of RNA polymerase II mRNA transcripts by the 3' end cleavage and addition of a poly(A) tail.
Identifier: GO:0180010
Synonyms: cotranscriptional 3' processing of RNA polymerase II mRNA transcripts
Parent terms: is a mRNA 3'-end processing; is a co-transcriptional RNA 3'-end processing, cleavage and polyadenylation pathway
